# b1

Organism: Homo sapiens
Source: Harmonizome dataset Phosphosite Textmining Biological Term Annotations
Set type: biological term
Association: protein-biological term associations by occurrence of biological term in abstracts of publications describing phosphosite on protein
Measurement: association by text-mining

Genes (86):
CASP8, FLNA, CDKN1B, CDC25A, CHEK2, FZR1, TLX1, RUNX2, CHEK1, RPS6, PRKCA, STAT3, CDC25C, H3C1, LDLRAP1, BCL2L11, ESPL1, PLK1, INCENP, IREB2, CKAP2, PRKAA1, RPS6KB1, TSC1, MAPK3,
NOS3, UIMC1, RANGAP1, F9, ELAVL1, CDK2, CDC25B, RB1, STK11, BARD1, TP53, AURKA, PPP1R13L, CASP2, WEE1, MAP3K5, SQSTM1, NRP1, ATM, PRC1, NFKBIA, CD19, KNG1, BANF1, RGCC,
FOXO1, NINL, ANAPC1, HSF1, BTG2, ING1, ATF1, AKT1, MAPK8, ACACA, VANGL2, BIRC5, MYC, RAF1, H2AX, MAPK1, MAPK9, PTPN1, H3-3A, ZC3HC1, SH3GLB1, CDK1, LMNB1, BCL2, LMNB2,
CREB1, EIF4EBP1, SP1, CCNB1, KDR, PTK2, PRKCB, PKMYT1, CASP9, MCL1, MAPK14
